Organism: Gallus gallus
Source: Gene Ontology annotations
Aspect: cellular component
Evidence codes: IEA electronic annotation

Genes annotated directly (2):
- NEFL (neurofilament, light polypeptide): is active in, IEA
- RAD51 (RAD51 recombinase): is active in, IEA

GO term: presynaptic intermediate filament cytoskeleton
The intermediate filament cytoskeleton that is part of a presynapse.
Identifier: GO:0099182
Parent terms: is a intermediate filament cytoskeleton; is a presynaptic cytoskeleton
